Organism: Homo sapiens
Source: Enrichr library Rummagene transcription factors
Set type: gene sets mined from supplementary tables of open-access papers
Resource: https://rummagene.com/

Genes (1252):
AARS1, ABCB10, ABCB7, ABCC3, ABCC4, ABCC6, ABTB2, ACOT1, ACOT2, ACOT7, ACP1, ACP5, ACSF3, ACSL6, ACTL6A, ACTR5, ACTR8, ACYP1, ADA, ADCY3, ADD1, ADGRE1, ADIPOR1, ADORA1, ADSS1,
AFAP1L2, AFF3, AFMID, AGFG1, AGL, AGO2, AGPAT3, AGPAT4, AGPAT5, AHSP, AIDA, AIG1, AK1, AK3, AKAP8, AKR1B1, AKT3, ALAS2, ALDH5A1, ALDH6A1, ALG11, ALG6, ALKBH5, ALMS1, AMDHD1,
AMFR, AMMECR1, ANAPC1, ANAPC4, ANGEL2, ANK1, ANKH, ANKRA2, ANKRD10, ANKRD13C, ANKRD28, ANKRD9, ANO9, ANP32B, ANXA1, AP2A1, AP2B1, AP2M1, AP2S1, AP3M2, APOBEC3B, APOBEC3D, APOBEC3F, APOBEC3G, APOBEC3H,
APOO, ARB2A, ARG2, ARHGEF12, ARID5B, ARL14EP, ARL4A, ARL6IP1, ARL6IP4, ARMH3, ASCC2, ASCC3, ASXL1, ATG14, ATG9A, ATL2, ATOSB, ATP1B2, ATP23, ATP2B4, ATP5F1E, ATP5F1EP2, ATP6V0C, ATP6V0E2, ATP6V1D,
B4GALT3, BABAM1, BAG1, BAG6, BARD1, BATF3, BBLN, BBOF1, BBS2, BCL11A, BCL2L1, BCL2L13, BEX3, BIRC2, BIRC3, BIVM, BLOC1S6, BLVRB, BMP2K, BMP6, BNIP3L, BOLA3, BPGM, BRAF, BRD4,
BROX, BSG, BTF3, BTG3, BTN2A1, BTN2A2, BTN2A3P, C1QBP, C1QTNF1, CA1, CABP5, CALR, CAMK2D, CARHSP1, CARM1, CASP2, CASP7, CAST, CAVIN2, CBX6, CCDC117, CCDC124, CCDC138, CCDC66, CCDC92,
CCL18, CCL28, CCL3, CCL3L1, CCL3L3, CCL4, CCL4L1, CCL4L2, CCNDBP1, CCNG1, CCNI, CCR4, CCSER2, CCT3, CCT8, CD19, CD34, CD44, CD79A, CD79B, CD83, CD96, CDC16, CDC34, CDC40,
CDC42BPA, CDCA7L, CDH1, CDIPT, CDK12, CDK6, CDK8, CDKL1, CDKN1A, CDKN1C, CDKN2C, CDKN2D, CEACAM1, CEACAM5, CEACAM6, CEACAM7, CENPV, CEP20, CEP290, CEP41, CEP83, CETN2, CHCHD3, CHD2, CHD8,
CHMP6, CHORDC1, CHPT1, CHRAC1, CHURC1, CIITA, CISD2, CKAP2, CKB, CKS1B, CLCF1, CLCN3, CLCN5, CLEC2D, CLINT1, CLK3, CLYBL, CMAS, CMBL, CMC2, CMTM5, CNOT4, CNPPD1, CNST, CNTNAP3,
CNTNAP3B, CNTNAP3C, COMMD7, COX20, CRAT, CRBN, CREG1, CRIP1, CRYBB2, CSNK2A1, CSNK2A3, CTNNAL1, CTSB, CTSE, CTSL, CTSV, CUL4A, CXCL5, CXCL6, CXCR5, CYB5A, CYB5R3, CYP2R1, CYP2U1, CYP4F22,
CYSLTR2, DAAM1, DAB2, DACT1, DAP, DCAF12, DCAF6, DCK, DCUN1D1, DCXR, DDB1, DDHD2, DDI2, DDX17, DENND1A, DENND4A, DGKD, DHRS3, DHX29, DHX32, DHX40, DIP2A, DIPK1B, DIS3L, DLC1,
DLGAP5, DMRTB1, DMTF1, DMTN, DNAJA4, DNAJB14, DNAJB2, DNAJC15, DNAJC5G, DOCK10, DPCD, DPM2, DSTYK, DUSP12, DUSP22, DUSP5, DVL1, DVL1P1, DYNC2LI1, DYNLL1, DYNLT3, DYRK3, E2F2, E2F4, E2F5,
EAF2, EBF1, ECD, ECI1, ECPAS, ECSIT, EEF2KMT, EEIG1, EHHADH, EIF1B, EIF2AK1, EIF2S3, EIF2S3B, EIF3B, EIF3D, EIF3J, EIF4EBP2, EIF5, EIPR1, ELOB, ELOF1, EPB41, EPB42, EPHA4, EPHB6,
ERAL1, ERCC5, ERO1B, ESPN, EVPL, EXOSC9, FAHD1, FAM110A, FAM117A, FAM117B, FAM20B, FAM234A, FAM3A, FAM3C, FAM86B1, FAM86B2, FAM89A, FAN1, FASTK, FAXDC2, FBLN5, FBXO7, FBXO9, FBXW8, FCF1,
FCGBP, FCRL3, FCRL5, FECH, FEM1A, FER1L5, FETUB, FGF9, FGFRL1, FHL2, FIS1, FKBP1B, FKBP8, FLCN, FNBP1L, FNBP4, FOXD2, FOXJ2, FOXO3, FOXO4, FOXP1, FSIP1, FURIN, FZD3, FZD5,
GABARAPL2, GALNT10, GAS2L2, GATA1, GCAT, GCLC, GCLM, GCSAM, GDE1, GDPD5, GET1, GFI1B, GFUS, GGACT, GID4, GID8, GLRX5, GLUL, GMPR, GMPS, GNA12, GNAS, GNB5, GNL3, GNPTAB,
GOLIM4, GOLPH3L, GPHRA, GPHRB, GPR146, GPR18, GPR183, GPR55, GPX1, GPX4, GRINA, GSPT1, GSTA1, GSTA2, GSTA3, GSTA5, GSTM3, GSTZ1, GTF2H3, GTF3A, GTPBP4, GUCD1, GUCY1A1, GUK1, GYPA,
GYPB, GYPE, GZMM, H1-0, H2AC4, H2AC8, H2AJ, H2BC11, H2BC26, HACD3, HACL1, HAGH, HBB, HBD, HBQ1, HBZ, HDAC6, HDGF, HEATR6, HECTD1, HECTD4, HEMGN, HEPACAM2, HIP1R, HK1,
HLA-DOA, HLCS, HMBS, HMGN1, HMOX1, HPRT1, HPS1, HRK, HS3ST3A1, HSPA4, HTR3A, HYAL3, IAH1, IARS1, ICAM4, IDNK, IER5, IFI27, IFI27L1, IFI27L2, IFIT1, IFIT1B, IFT27, IFT38, IFT52,
IGF2BP2, IGFBP4, IKBKE, IKZF3, IL12RB1, IL2RA, ILF3, IMMT, INF2, ING2, ING5, INPP4B, INPP5K, INVS, IPO9, IQCK, IQGAP3, IRX3, ISCA1, ISCU, ITGAE, ITGB1, ITGB1BP1, ITGB5, ITGB7,
ITIH1, ITM2A, JAK3, JAM3, JAZF1, JUND, KANK2, KAT2B, KBTBD8, KCNMB4, KCTD12, KCTD9, KDSR, KIAA0930, KIAA1191, KIF2A, KIFAP3, KIFC2, KIR2DL1, KIR2DL2, KIR2DL3, KIR2DL4, KIR2DL5A, KIR2DL5B, KIR2DP1,
KIR2DS1, KIR2DS2, KIR2DS3, KIR2DS4, KIR2DS5, KIR3DL1, KIR3DL2, KIR3DL3, KIR3DP1, KIR3DS1, KLC1, KLC3, KLF1, KLF11, KLF12, KLF3, KLF4, KLHL20, KLHL5, KLRC1, KLRC4, KPNA3, KPNA6, KRI1, KRIT1,
KRT1, L1TD1, LAIR1, LAIR2, LAMC1, LANCL1, LARGE1, LARP1B, LARP7, LAX1, LDAH, LDHA, LDOC1, LEFTY2, LEPR, LEPROT, LFNG, LGALS3, LIAS, LILRA1, LILRA2, LILRA3, LILRA4, LILRA6, LILRB1,
LILRB2, LILRB5, LINS1, LIPC, LLGL1, LLGL2, LMNA, LNPEP, LNX2, LPIN1, LRBA, LRIF1, LRP11, LRPPRC, LRRC75A, LRRC8A, LSS, LTV1, LYL1, LYPD2, LYPD6B, MACIR, MACO1, MAF, MAF1,
MAFB, MAML2, MAP2K3, MAP3K8, MAP4K5, MARF1, MATCAP1, MBNL1, MBNL3, MBP, MCM6, MCOLN1, ME3, MED16, MED24, MED25, MEF2C, METRNL, METTL18, METTL22, METTL3, METTL5, MFHAS1, MFN2, MFSD8,
MGAT4B, MGST3, MICAL2, MICOS10-NBL1, MIMS2, MINPP1, MIS18BP1, MKRN1, MKRN4P, MMD, MOB4, MPC2, MPL, MPP1, MPPED1, MRPL1, MRPL14, MRPL18, MRPL50, MRPS16, MRPS21, MS4A14, MS4A7, MTBP, MTPN,
MTR, MTRR, MTSS1, MTURN, MTX2, MXI1, MXRA7, MYG1, MYL4, MYLK, MYOF, MYOM2, NAA15, NAA30, NAA35, NACA, NAE1, NAP1L1, NAP1L4, NAPA, NAPG, NAPSA, NAT14, NATD1, NAV1,
NBL1, NCAPD2, NCBP1, NCKAP1, NCKAP5, NCOA3, NCOR2, NDUFAF3, NDUFAF5, NDUFAF6, NDUFS3, NDUFS8, NDUFV2, NEBL, NEIL2, NEK11, NEK4, NEMF, NEMP1, NFATC1, NFATC3, NFIA, NFIX, NFKBIZ, NFXL1,
NGRN, NICN1, NLRC3, NME4, NMT2, NOL11, NPEPPS, NPRL3, NRAS, NREP, NRP1, NSL1, NSUN3, NT5DC1, NT5E, NTAN1, NUCB1, NUCKS1, NUCLEOLIN, NUDT1, NUDT4, NUP160, NUP85, NUP88, NUP98,
OBI1, ODAD4, ODC1, OGDH, OPA1, OPTN, OR1S1, OR1S2, OR2W3, OSBP2, OSBPL7, OXR1, P2RX5, PA2G4, PABPC1, PABPC3, PAG1, PAICS, PATJ, PAXBP1, PBDC1, PBX1, PCBP2, PCBP4, PCGF5,
PCM1, PCMTD2, PCNX4, PCSK1N, PCSK7, PCTP, PDCD10, PDCL3, PDE8B, PDHX, PDK4, PDP2, PDZK1IP1, PEDS1, PEDS1-UBE2V1, PEX14, PF4, PF4V1, PFDN1, PFDN5, PGM2L1, PGM3, PHLDA1, PHLPP2, PIGA,
PIK3C2A, PIK3R1, PIK3R2, PIK3R3, PIM1, PIP4K2A, PIP5K1B, PITHD1, PITPNC1, PKM, PLA2G4C, PLAC8, PLAGL2, PLEK2, PLEKHB2, PLPP1, PLPP5, PLPP6, PLVAP, PM20D1, PNPLA2, POC1B, POFUT1, POGZ, POLR1C,
POLR1D, POLR3A, POLR3C, POLR3E, POLR3GL, POMC, POPDC1, POU2AF1, POU2F2, PPHLN1, PPM1A, PPME1, PPOX, PPP2R5B, PPP2R5E, PPP3CB, PPP3R1, PPP6R1, PQBP1, PRDX1, PRDX2, PRDX4, PRICKLE4, PRMT2, PROSER1,
PRP4K, PRR5, PRRG4, PSG1, PSG3, PSG4, PSG6, PSG7, PSG8, PSG9, PSMD10, PSMD14, PSME4, PSMF1, PTER, PTGER2, PTPA, PTPN13, PTPN4, PTPRK, PTPRN, PUM3, PURA, PUS3, PWWP2B,
QSOX2, R3HDM4, RAB10, RAB2B, RAB3IL1, RAB3IP, RAB40A, RAB40AL, RAB40B, RAB6A, RAB6C, RAB6D, RABGAP1L, RAD23A, RAD54L, RADX, RALGDS, RALGPS1, RAMP3, RANBP10, RAP2A, RAP2B, RAPGEF6, RASGRP3, RBBP8,
RBM11, RBM38, RBM41, RBM45, RBX1, RC3H2, RCCD1, RDH14, RECQL, RETREG2, RETREG3, REXO2, RFC4, RFESD, RFTN1, RFX3, RGCC, RGS10, RGS3, RHAG, RHBDD1, RHCE, RHD, RHOC, RHOF,
RIC8B, RIDA, RILP, RIOK3, RIPOR3, RMC1, RMDN3, RMI2, RMND5A, RNASE2, RNASE3, RNF10, RNF11, RNF115, RNF123, RNF14, RNF182, RNF187, RNF19A, RNF212, RNF215, RNF34, RPIA, RPL36A, RPL38,
RPL3L, RPL8, RPP21, RPP25, RPS11, RPS26, RPS26P11, RRAGA, RRAS, RSPH10B, RSPH10B2, RSRC1, RSU1, RUMY1, RUMY2, RUMY3, RUMY4, RUNDC3A, RYK, S100A10, SAMD1, SCYL2, SEC14L1, SEC22C, SEC23IP,
SEC62, SEH1L, SELENBP1, SELENOK, SENP7, SERF2, SERPINE2, SERPINI1, SESN3, SETBP1, SETD6, SETDB2, SF1, SFRP2, SFTPD, SH2D1A, SH2D1B, SH3BGRL, SH3BGRL3, SH3GLB2, SHARPIN, SHC1, SHISA4, SIAH2, SIGMAR1,
SKP1, SLA2, SLBP, SLC14A1, SLC15A2, SLC17A9, SLC18B1, SLC1A5, SLC25A25, SLC25A36, SLC25A37, SLC25A38, SLC25A42, SLC25A43, SLC25A46, SLC26A6, SLC2A1, SLC2A6, SLC2A8, SLC35E1, SLC37A4, SLC38A1, SLC38A5, SLC39A3, SLC4A1,
SLC4A7, SLC50A1, SLC6A8, SLC6A9, SLC7A5, SMAD3, SMARCC2, SMARCE1, SMC4, SMG7, SMOX, SMYD2, SNCA, SND1, SNRNP25, SNU13, SNX3, SNX5, SOCS2, SOCS4, SOD1, SOS1, SOX6, SP4, SPARC,
SPC25, SPECC1, SPG11, SPN, SPOCD1, SPOP, SPRED1, SPRYD7, SPTA1, SPTB, SQLE, SRP9, SRRD, SRSF8, SSBP2, SSBP3, SSBP4, ST13, ST13P4, ST13P5, ST3GAL1, ST3GAL5, ST6GAL1, ST6GALNAC4, ST6GALNAC6,
STAP1, STAU1, STEAP3, STIM2, STK16, STK39, STOM, STOML2, STRADB, STRAP, STXBP2, SUSD1, SUSD2, SWAP70, SYT15, SYT15B, SYT17, SYTL2, SYVN1, TAB3, TAMM41, TANGO2, TBC1D15, TBC1D22B, TBC1D4,
TBC1D8, TBCEL, TBPL1, TCEAL1, TCF12, TCF3, TCHP, TCP1, TCP11L2, TCTN3, TDP1, TECPR1, TENT5C, TFB2M, TFDP1, TFDP2, TFDP3, TFRC, THEM5, THYN1, TIGD2, TIMM23, TIMM23B, TIMP1, TLCD4,
TLK1, TM7SF2, TMCC2, TMEM101, TMEM107, TMEM116, TMEM14B, TMEM14C, TMEM14DP, TMEM14EP, TMEM183A, TMEM183BP, TMEM204, TMEM209, TMEM245, TMEM39B, TMEM40, TMEM63B, TMEM86B, TMEM9B, TMOD1, TMPRSS13, TNF, TNFSF4, TNNC2,
TNRC6A, TNS1, TOMM6, TOP1MT, TPGS2, TPP2, TPST2, TRAK1, TRAK2, TRAPPC5, TREML1, TRIM10, TRIM23, TRIM58, TRIP12, TRIP13, TRMT13, TRNP1, TRPV2, TSG101, TSPAN32, TSPAN5, TSPAN7, TSPYL1, TSPYL5,
TSPYL6, TTC14, TTF2, TTL, TUBB1, TUBB2A, TUBB4B, TUBG1, TUBGCP6, TXNRD2, TYW2, UBAC1, UBALD1, UBAP2L, UBB, UBE2D3, UBE2E3, UBE2H, UBE2O, UBE3B, UBFD1, UBL7, UBQLN1, UBXN6, UCKL1,
UCP2, UFSP2, UNC45A, UPF3A, UPK3B, UROD, USH1G, USP12, USP14, USP7, VARS1, VAT1, VCF1, VDAC1, VDAC3, VMA22, VPREB3, VPS13A, VPS13B, VPS36, VPS50, VRK1, WBP2, WDR12, WDR26,
WDR37, WDR45, WDR48, WDSUB1, WIPI2, WNK1, WRN, WRNIP1, XK, XPNPEP1, XPO7, YBX1, YBX3, YIPF6, YOD1, YPEL2, YPEL3, YPEL4, ZBED5, ZBTB14, ZBTB25, ZBTB44, ZDHHC1, ZDHHC20, ZDHHC23,
ZER1, ZFAND1, ZFAND5, ZFP37, ZFP69, ZFP90, ZFR, ZMAT2, ZNF174, ZNF22, ZNF23, ZNF235, ZNF268, ZNF296, ZNF318, ZNF410, ZNF484, ZNF557, ZNF558, ZNF566, ZNF607, ZNF644, ZNF653, ZNF706, ZNRD2,
ZRANB1, ZZZ3

Set: PMC7455079-jciinsight-5-140380-s227.xlsx-Supp Table 9-Supplemental Table 9 Limma DE Analysis Of HC AA To EA TEAD1
Study: PMC7455079
